Organism: Homo sapiens
Source: miEAA, miRWalk GO mature

microRNAs (68):
- hsa-miR-222-3p
- hsa-miR-10a-5p
- hsa-miR-331-3p
- hsa-miR-22-3p
- hsa-let-7b-5p
- hsa-miR-744-5p
- hsa-miR-22-5p
- hsa-miR-100-5p
- hsa-miR-24-3p
- hsa-miR-128-3p
- hsa-miR-1260b
- hsa-miR-877-3p
- hsa-miR-101-3p
- hsa-miR-633
- hsa-miR-615-3p
- hsa-miR-92a-3p
- hsa-miR-99a-5p
- hsa-miR-346
- hsa-miR-130b-3p
- hsa-miR-1236-3p
- hsa-miR-10b-5p
- hsa-miR-21-5p
- hsa-miR-320a-3p
- hsa-miR-769-5p
- hsa-miR-324-3p
- hsa-miR-339-5p
- hsa-miR-29a-3p
- hsa-miR-1229-3p
- hsa-miR-30a-5p
- hsa-miR-155-5p
- hsa-miR-193b-3p
- hsa-miR-26a-5p
- hsa-miR-500a-3p
- hsa-miR-17-3p
- hsa-miR-15b-5p
- hsa-miR-425-5p
- hsa-miR-92b-3p
- hsa-miR-19b-3p
- hsa-miR-25-3p
- hsa-miR-375-3p
- hsa-miR-150-5p
- hsa-miR-192-5p
- hsa-miR-149-5p
- hsa-miR-186-5p
- hsa-miR-122-5p
- hsa-miR-1226-3p
- hsa-miR-23b-3p
- hsa-miR-328-3p
- hsa-miR-185-5p
- hsa-miR-34a-5p
- hsa-miR-124-3p
- hsa-miR-423-3p
- hsa-miR-31-3p
- hsa-miR-93-5p
- hsa-miR-125a-5p
- hsa-miR-296-3p
- hsa-miR-1-3p
- hsa-miR-424-5p
- hsa-miR-324-5p
- hsa-miR-484
- hsa-miR-1301-3p
- hsa-miR-16-5p
- hsa-miR-103a-3p
- hsa-miR-1250-5p
- hsa-miR-877-5p
- hsa-miR-20a-5p
- hsa-miR-181b-5p
- hsa-miR-26b-5p

microRNA set: GO0006611 protein export from nucleus
